diphosphoinositol pentakisphosphate kinase activity
Mus musculus, Gene Ontology annotations

Catalysis of the reaction: ATP + diphospho-1D-myo-inositol-pentakisphosphate = ADP + bis(diphospho)-1D-myo-inositol-tetrakisphosphate. The isomeric configurations of the diphospho-1D-myo-inositol-pentakisphosphate (PP-IP5) and bis(diphospho)-1D-myo-inositol-tetrakisphosphate (bis-PP-IP4) are unknown.

Identifier: GO:0000829
Synonyms: inositol heptakisphosphate kinase activity; PP-IP5 kinase activity
Parent terms: is a phosphotransferase activity, phosphate group as acceptor; is a inositol phosphate kinase activity
Child terms with annotated genes: 5-diphosphoinositol pentakisphosphate 1-kinase activity (2)
Aspect: molecular function
Evidence codes: IEA electronic annotation

Genes annotated directly (2):
- Ppip5k2 (diphosphoinositol pentakisphosphate kinase 2): enables, IEA
- Ppip5k1 (diphosphoinositol pentakisphosphate kinase 1): enables, IEA
